# REM sleep behavior disorder

Organism: Xenopus laevis
Source: Alliance of Genome Resources disease annotations
Evidence codes: IEA electronic annotation

A sleep disorder that involves abnormal behavior including the acting out of violent or dramatic dreams during the sleep phase with rapid eye movement.

Associated genes (4):
- glra1.L (glycine receptor alpha 1 L homeolog): implicated via orthology, IEA based on GLRA1 (Hsa)
- snca.S (synuclein alpha S homeolog): implicated via orthology, IEA based on SNCA (Hsa)
- snca.L (synuclein alpha L homeolog): implicated via orthology, IEA based on SNCA (Hsa)
- glra1.S (glycine receptor alpha 1 S homeolog): implicated via orthology, IEA based on GLRA1 (Hsa)

Identifier: DOID:9091
Synonyms: rapid eye movement sleep behavior disorder; Rapid eye movement sleep behaviour disorder; REM Behavior Disorder; REM behavior disorders; REM sleep behaviour disorder
Parent terms: is a REM Sleep Parasomnias
